Organism: Bos taurus
Source: Gene Ontology annotations
Aspect: biological process
Evidence codes: IEA electronic annotation

Genes annotated directly (2):
- PLXNA3 (plexin A3): involved in, IEA
- PLXNA4 (plexin A4): involved in, IEA

GO term: trigeminal nerve structural organization
The process that contributes to the act of creating the structural organization of the oculomotor nerve. This process pertains to the physical shaping of a rudimentary structure. The trigeminal nerve is composed of three large branches. They are the ophthalmic (V1, sensory), maxillary (V2, sensory) and mandibular (V3, motor and sensory) branches. The sensory ophthalmic branch travels through the superior orbital fissure and passes through the orbit to reach the skin of the forehead and top of the head. The maxillary nerve contains sensory branches that reach the pterygopalatine fossa via the inferior orbital fissure (face, cheek and upper teeth) and pterygopalatine canal (soft and hard palate, nasal cavity and pharynx). The motor part of the mandibular branch is distributed to the muscles of mastication, the mylohyoid muscle and the anterior belly of the digastric. The mandibular nerve also innervates the tensor veli palatini and tensor tympani muscles. The sensory part of the mandibular nerve is composed of branches that carry general sensory information from the mucous membranes of the mouth and cheek, anterior two-thirds of the tongue, lower teeth, skin of the lower jaw, side of the head and scalp and meninges of the anterior and middle cranial fossae.
Identifier: GO:0021637
Synonyms: trigeminal nerve structural organisation
Parent terms: is a cranial nerve structural organization; part of trigeminal nerve morphogenesis
